# Golgi to secretory granule transport

Organism: Homo sapiens
Source: Gene Ontology annotations
Aspect: biological process
Evidence codes: IBA biological aspect of ancestor; ISS sequence or structural similarity

The directed movement of proteins from the Golgi to a secretory granule. The secretory granule is a membrane-bounded particle, usually protein, formed in the granular endoplasmic reticulum and the Golgi complex.

Genes annotated directly (3):
- BICDL1 (BICD family like cargo adaptor 1): involved in, ISS; IBA
- BICDL2 (BICD family like cargo adaptor 2): involved in, IBA
- CDR2L (cerebellar degeneration related protein 2 like): involved in, IBA

Identifier: GO:0055107
Parent terms: is a intracellular transport
